HuBMAP ASCT+B Annotations
Organism: Homo sapiens
Source: Harmonizome
Anatomical structure and cell type biomarker annotations from the HuBMAP ASCT+B tables

## Brain_CT2_ULIT 120
Genes: GLP2R, SEMA3C, TRPC6

## Kidney_CT2_capsule mesenchymal stromal cell
Genes: VSX2

## Respiratory system_CT1_sympathetic neuron
Genes: TUBB3

## Brain_CT2_Splat 343
Genes: CASZ1, EBF2, HOXB3

## Brain_CT2_Midi 433
Genes: HHIP, PRSS12, RELN

## Brain_CT2_LRL 321
Genes: ADGRL4, VEPH1

## Peripheral nervous system_CT4_jugular ganglion CGRP neuron
Genes: S100A12

## Kidney_CT2_Transitional principal-intercalated cell
Genes: FXYD4, SLC26A7, SLC4A9

## Brain_CT2_Splat 362
Genes: FSTL5, LUZP2, PREX2, PTPRK

## Ureter_CT2_PI16+ fibroblast cell of ureter
Genes: DCN, MFAP5, PI16

## Brain_CT2_LRL 318
Genes: CTXN3

## Brain_CT2_Inh L5-6 PVALB GAPDHP60
Genes: GPC5, MYBPC1, SEMA3C

## Spleen_CT2_Subcapsular Dendritic Cell
Genes: CD83, IL3RA

## Fallopian tube_CT1_fallopian tube ciliated cell
Genes: FOXJ1

## Spleen_CT2_Splenic perifollicular zone macrophage
Genes: APOE, CD163, CD5L, CD68, SIGLEC1

## Brain_CT2_ULIT 130
Genes: COL5A2

## Spleen_CT1_Naive CD4+ T Cell
Genes: CD4, CD8A

## Brain_CT2_Inh L3-5 SST GGTLC3
Genes: EYS, RELN

## Peripheral nervous system_CT4_celiac ganglion CGRP neuron
Genes: S100A12

## Pancreas_CT2_T lymphocyte
Genes: CD4, CD8A, PTPRC

## Spinal cord_CT1_Astrocyte
Genes: SLC14A1

## Thoracic thymus_CT1_plasmablast
Genes: CD19, CD27, IRF4

## Brain_CT2_Splat 428
Genes: FREM2, STK32B

## Brain_CT2_ULIT 135
Genes: COL22A1

## Brain_CT2_Misc 168
Genes: DCN

## Palatine tonsil_CT1_tonsil squamous cell
Genes: THY1

## Heart_CT1_valve interstitial cell
Genes: GSN, PDGFRA

## Brain_CT2_Splat 400
Genes: LHX8, SLC5A7

## Fallopian tube_CT1_mast cell
Genes: TPSAB1

## Brain_CT2_DLIT 141
Genes: NPNT, RORB

